microRNA set: glucose homeostasis (GO:0042593)
Species: Mus musculus
Database: miEAA, GO Annotations mature

microRNAs (1):
- mmu-miR-33-5p
